Organism: Homo sapiens
Source: Enrichr library Rummagene signatures
Set type: gene sets mined from supplementary tables of open-access papers
Resource: https://rummagene.com/

Labelled down (308):
ERH, LEPR, PAWR, NFKB2, SZT2, S1PR3, NFYC, RNF40, ZP1, TTLL3, RAB6C, YWHAQ, RNF144A, CDC34, PRLR, JUN, CDX2, ELK3, SEMA3E, FARSA, ZC3H12A, PNRC1, TRIM25, TRADD, RNF25,
SAFB, NFKBIB, TGIF1, DACH2, KCNH1, MPV17L2, IFITM1, ESRRA, TFE3, PIGS, IFITM3, LDHA, ZNF219, WWC1, RAB11B, SDF4, WDR1, NR5A2, IARS1, VPS72, ITGB6, SPPL3, NME2, SSU72, FEV,
PPM1G, ZNF205, RALY, SNCA, SFPQ, HSBP1, NME1-NME2, MAF1, ESRP2, NFKBIL1, PTPN9, CAVIN1, CXXC5, RBM14-RBM4, PRRX1, RAB2A, PINK1, E2F1, GMCL1, PIM1, RPS23, RASD1, MYT1L, MNT, ERBB2,
XRCC6, F2RL1, SMAD6, TTYH3, ZNF207, SIGMAR1, GHSR, SLC22A16, TICAM1, USP16, CRK, NAA60, FHL3, PSMD3, IGF2, TP53INP2, HEYL, RAB6D, ESR1, TAGLN3, PIWIL2, GCSH, TRIM9, HIRA, EIF4E2,
RBPMS2, RBM39, TXNL1, GRB2, CAMKK2, SRSF9, MKNK2, NPNT, MNDA, PIH1D1, NR1H4, FKBP8, PTPN22, GSPT1, NCOA4, CTNND1, GTF2H4, CTNNA2, HAP1, SNX6, OTUD7B, HSPA8, ZBTB7A, DLK1, SYNPO,
MED31, NFE2L2, CDK9, SMARCC1, CTHRC1, CHN1, SMARCA4, ZNF667, ENC1, TAF11, MTA2, SAP18, RALA, MSX2, KARS1, SLC9A1, TRIM38, ZNF710, TUBB4A, MCM3, MRTFA, TNIP1, SREBF2, RUNX1, MED1,
LSM14A, GREM2, MYO1C, GATA2, CDH13, FRMD8, PPRC1, INSM1, TAF6, POU6F2, TGIF2, MYD88, DPP6, DOT1L, POLDIP3, IMP3, SYT13, PYHIN1, TRIM32, IRF5, PCSK1, CDC6, TANK, SNURF, MED12,
HMGA1, MAGED2, POLD4, PSMD2, NEUROD1, PIR, ZNF704, TMEM45B, MYBBP1A, OVOL1, BUD23, BMP5, TM9SF1, SUPT4H1, PKHD1, MED15, SLC4A2, ZNF524, PARP10, SRSF8, HNRNPAB, HCFC1, LMO4, SRCAP, OLFM1,
CIC, PRKAR1A, USP11, PLA2G10, HEPACAM2, NR1H2, RAB6A, PSMB10, PIEZO1, MMP2, SMARCD1, CX3CL1, GMCL2, HNRNPR, MECP2, RHOG, NRM, TCIRG1, SIX2, TCIM, PRDM16, SKP1, SFRP5, PRRC2A, HSF1,
SETD7, SMARCB1, YAP1, RAB27A, POLR2A, ERF, GRIN2A, CLCN6, DNM2, SNRPN, C6, HIF1A, TAPBP, LAMA2, SCRT2, E2F3, CNBP, MUC1, SNRNP70, SKIC2, SLC6A17, RELA, PIP4P2, RUVBL2, TRIM31,
RTF1, TADA3, NSD3, MAN2B1, TRPV4, IRAK1, MAP3K5, PHYHD1, ZNF469, HEXIM1, PBX1, CDC37, HNRNPUL1, TMEM203, KCNA3, SOD2, YTHDF2, RPS2, EXOSC5, SAV1, SSB, CTDSP1, PSMD7, SMAD1, DDX5,
TRAF7, ERG, JUP, SIRT7, SPOP, LMNA, SLC12A7, DNAJA2, RBM14, NME2P1, FZD2, POLR2H, RBM15B, FRMD8P1, NAALADL2, PGD, NUCLEOLIN, UBA7, MPZL1, MATR3, ETS1, IRF7, POLD1, MICAL2, ZNF593,
E2F7, MORF4L2, TCF3, SEPHS2, SMO, EIF4G1, REL, INPPL1

Gene set: PMC6547541-13059 2019 1713 MOESM2 ESM.xlsx-Betw DN-Unnamed 24
Study: PMC6547541
